# KAT2A

Organism: Homo sapiens
Source: miEAA, TransmiR Transcription factors precursor

microRNAs (5):
- hsa-mir-1538
- hsa-mir-3677
- hsa-mir-4485
- hsa-mir-5087
- hsa-mir-940
